scrapie
Rattus norvegicus, Rat Genome Database disease ontology annotations

A fatal disease of the nervous system in sheep and goats, characterized by pruritus, debility, and locomotor incoordination. It is caused by proteinaceous infectious particles called PRIONS.

Identifier: DOID:5434
Synonyms: Rida
Parent terms: is a prion disease; is a Sheep Diseases
Evidence codes: IMP mutant phenotype; ISO sequence orthology

Genes annotated directly (18):
- Ccr1 (C-C motif chemokine receptor 1): ISO PMID:18396336
- Stat1 (signal transducer and activator of transcription 1): ISO PMID:17897356
- Cr2 (complement C3d receptor 2): ISO PMID:29202042
- Pdia3 (protein disulfide isomerase family A, member 3): ISO PMID:15772339
- Cd209a (CD209a molecule): ISO PMID:27522473
- Mir146a (microRNA 146a): ISO PMID:22363497
- Slc6a4 (solute carrier family 6 member 4): susceptibility, ISO PMID:16730863
- Ccl5 (C-C motif chemokine ligand 5): ISO PMID:22787236
- Jak2 (Janus kinase 2): ISO PMID:17897356
- Stat3 (signal transducer and activator of transcription 3): ISO PMID:17897356
- Casp3 (caspase 3): ISO PMID:27921253
- Casp9 (caspase 9): ISO PMID:27921253
- Negr1 (neuronal growth regulator 1): ISO PMID:29087046
- Prnp (prion protein): ISO from CTD PMID:11701772 | onset, IMP PMID:29157304
- Spp1 (secreted phosphoprotein 1): ISO PMID:16412998
- Sod1 (superoxide dismutase 1): ISO from CTD PMID:11701772
- Bax (BCL2 associated X, apoptosis regulator): ISO PMID:27921253
- Atf6 (activating transcription factor 6): ISO from CTD PMID:23349890
